GO term: regulation of neuron migration
Species: Drosophila melanogaster
Database: Gene Ontology annotations
Description: Any process that modulates the frequency, rate or extent of neuron migration.
Identifier: GO:2001222
Synonyms: regulation of neuron chemotaxis; regulation of neuronal migration
Parent terms: is a regulation of cell migration
Regulates: regulates neuron migration
Child terms with annotated genes: negative regulation of neuron migration (1); positive regulation of neuron migration (1)
Aspect: biological process
Evidence codes: IBA biological aspect of ancestor

Genes annotated directly (1):
- CG14535 (uncharacterized protein): involved in, IBA

Further genes annotated to more specific terms (2):
CG33111, stl
